hyperthyroid
Homo sapiens, Harmonizome dataset GeneRIF Biological Term Annotations

Set type: biological term
Association: gene-biological term associations from literature-supported statements describing functions of genes
Measurement: association by literature curation

Genes (7):
- LDHB (lactate dehydrogenase B)
- GHRL (ghrelin and obestatin prepropeptide)
- RETN (resistin)
- LEP (leptin)
- IL18 (interleukin 18)
- CKBE (creatine kinase, ectopic expression)
- PRDX5 (peroxiredoxin 5)
